Organism: Homo sapiens
Source: DSigDB
Evidence: PubChem bioassay activity

Targets (97):
- ABHD5 (abhydrolase domain containing 5, lysophosphatidic acid acyltransferase)
- AHR (aryl hydrocarbon receptor)
- ALDH1A1 (aldehyde dehydrogenase 1 family member A1): Potency 17.7828 uM
- APAF1 (apoptotic peptidase activating factor 1): IC50_Mean 12.7 uM
- APOBEC3G (apolipoprotein B mRNA editing enzyme catalytic subunit 3G): Potency 4.7318 uM
- ATG4B (autophagy related 4B cysteine peptidase): IC50_Mean 12.8 uM
- ATXN2 (ataxin 2): Potency 4.4668 uM; Potency 15.8489 uM
- BLM (BLM RecQ like helicase): Potency 7.0795 uM; Potency 8.9125 uM; Potency 28.1838 uM
- CASP1 (caspase 1): Potency 15.8489 uM
- CASP3 (caspase 3): IC50_Mean 9.83 uM
- CASP9 (caspase 9): IC50_Mean 9.83 uM
- CBX1 (chromobox 1): Potency 10.0 uM
- CCR6 (C-C motif chemokine receptor 6)
- CFTR (CF transmembrane conductance regulator)
- CHRM4 (cholinergic receptor muscarinic 4)
- CHRM5 (cholinergic receptor muscarinic 5)
- CXCR6 (C-X-C motif chemokine receptor 6)
- CYP1A2 (cytochrome P450 family 1 subfamily A member 2)
- CYP2C19 (cytochrome P450 family 2 subfamily C member 19): Potency 0.0794 uM; Potency 0.5012 uM
- CYP2C9 (cytochrome P450 family 2 subfamily C member 9): Potency 5.0119 uM; Potency 12.5893 uM
- CYP2D6 (cytochrome P450 family 2 subfamily D member 6 (gene/pseudogene)): Potency 7.9433 uM
- CYP3A4 (cytochrome P450 family 3 subfamily A member 4): Potency 25.1189 uM
- DNMT1 (DNA methyltransferase 1)
- DRD1 (dopamine receptor D1): Potency 11.2202 uM
- DRD3 (dopamine receptor D3)
- EHMT2 (euchromatic histone lysine methyltransferase 2): Potency 1.2589 uM
- EPAS1 (endothelial PAS domain protein 1)
- ERG (ETS transcription factor ERG): Potency 12.5893 uM; Potency 50.1187 uM
- EYA2 (EYA transcriptional coactivator and phosphatase 2): Potency 50.1187 uM
- GALK1 (galactokinase 1): Potency 18.8181 uM; Potency 25.1189 uM
- GAPDH (glyceraldehyde-3-phosphate dehydrogenase): Potency 3.9811 uM
- GLS (glutaminase): Potency 10.0 uM
- GMNN (geminin DNA replication inhibitor): Potency 3.9811 uM
- GNA15 (G protein subunit alpha 15)
- GNAI1 (G protein subunit alpha i1)
- GSTO1 (glutathione S-transferase omega 1)
- HCRTR1 (hypocretin receptor 1)
- HKDC1 (hexokinase domain containing 1): IC50_Mean 3.15 uM; IC50_Mean 8.11 uM
- HNF4A (hepatocyte nuclear factor 4 alpha)
- HPGD (15-hydroxyprostaglandin dehydrogenase): Potency 2.8184 uM
- HSP90AA1 (heat shock protein 90 alpha family class A member 1)
- HTR5A (5-hydroxytryptamine receptor 5A)
- IDE (insulin degrading enzyme)
- IL1B (interleukin 1 beta)
- KCNK3 (potassium two pore domain channel subfamily K member 3)
- KMT2A (lysine methyltransferase 2A): Potency 39.7828 uM
- LYPLA2 (lysophospholipase 2)
- MAPK1 (mitogen-activated protein kinase 1): Potency 15.8489 uM
- MAPT (microtubule associated protein tau): Potency 1.122 uM; Potency 2.5119 uM; Potency 14.1254 uM
- MBNL1 (muscleblind like splicing regulator 1): Potency 5.0119 uM; Potency 10.0 uM
- MC4R (melanocortin 4 receptor)
- MDM2 (MDM2 proto-oncogene)
- MDM4 (MDM4 regulator of p53)
- MEN1 (menin 1): Potency 39.7828 uM
- MITF (melanocyte inducing transcription factor)
- MRGPRX1 (MAS related GPR family member X1)
- MTOR (mechanistic target of rapamycin kinase): Potency 3.6898 uM
- NFE2L2 (NFE2 like bZIP transcription factor 2): Potency 25.929 uM
- NOD2 (nucleotide binding oligomerization domain containing 2)
- NPSR1 (neuropeptide S receptor 1): Potency 12.5893 uM
- NR5A1 (nuclear receptor subfamily 5 group A member 1)
- NR5A2 (nuclear receptor subfamily 5 group A member 2)
- PADI4 (peptidyl arginine deiminase 4)
- PAFAH1B2 (platelet activating factor acetylhydrolase 1b catalytic subunit 2)
- PAFAH1B3 (platelet activating factor acetylhydrolase 1b catalytic subunit 3)
- PAFAH2 (platelet activating factor acetylhydrolase 2)
- PAX8 (paired box 8)
- PLIN5 (perilipin 5)
- PLK1 (polo like kinase 1): Potency 2.1192 uM
- POLH (DNA polymerase eta): Potency 15.8489 uM; Potency 23.9341 uM; Potency 31.6228 uM
- POLI (DNA polymerase iota): Potency 1.122 uM; Potency 3.5481 uM; Potency 23.7781 uM
- PPME1 (protein phosphatase methylesterase 1)
- PRMT1 (protein arginine methyltransferase 1)
- PRNP (prion protein (Kanno blood group))
- PSIP1 (PC4 and SRSF1 interacting protein 1)
- PTGER2 (prostaglandin E receptor 2)
- RACGAP1 (Rac GTPase activating protein 1): IC50 32.49 uM
- RGS12 (regulator of G protein signaling 12)
- RGS4 (regulator of G protein signaling 4): Potency 3.3587 uM
- RIPK2 (receptor interacting serine/threonine kinase 2)
- SENP6 (SUMO specific peptidase 6)
- SENP7 (SUMO specific peptidase 7)
- SENP8 (SUMO peptidase family member, NEDD8 specific)
- SMAD3 (SMAD family member 3): Potency 3.1623 uM; Potency 7.0795 uM
- STAT6 (signal transducer and activator of transcription 6): Potency 6.3096 uM
- STK33 (serine/threonine kinase 33)
- TAAR1 (trace amine associated receptor 1)
- TDP1 (tyrosyl-DNA phosphodiesterase 1): Potency 0.0517 uM; Potency 0.1636 uM; Potency 0.3981 uM; Potency 0.5623 uM
- TDP2 (tyrosyl-DNA phosphodiesterase 2)
- THPO (thrombopoietin): Potency 1.2589 uM
- THRB (thyroid hormone receptor beta): Potency 14.1254 uM
- TLR9 (toll like receptor 9): IC50 1.869 uM
- TP53 (tumor protein p53): Potency 0.631 uM; Potency 0.7943 uM
- TSHR (thyroid stimulating hormone receptor): Potency 3.3808 uM; Potency 25.1189 uM
- USP1 (ubiquitin specific peptidase 1): Potency 6.3096 uM; Potency 15.8489 uM
- VDR (vitamin D receptor): Potency 5.6234 uM
- WRN (WRN RecQ like helicase): Potency 79.4328 uM

Compound: NSC 95397
